response to alcohol (GO:0097305)
Drosophila melanogaster, FlyEnrichr library GO Biological Process 2018

Set type: genes annotated to a Gene Ontology biological process

Genes (40):
- Aldh (Aldehyde dehydrogenase)
- aru (arouser)
- ash2 (absent, small, or homeotic discs 2)
- br (broad)
- Brca2 (BRCA2, DNA repair associated)
- Cat (Catalase)
- Clic (Chloride intracellular channel)
- CTCF (CTCF)
- Cyp6d2 (Cytochrome P450 6d2)
- DopEcR (Dopamine/Ecdysteroid receptor)
- EcR (Ecdysone receptor)
- Eip75B (Ecdysone-induced protein 75B)
- ftz-f1 (ftz transcription factor 1)
- hang (hangover)
- hfw (halfway)
- homer (homer)
- inaC (inactivation no afterpotential C)
- Jwa (Jwa)
- Kr-h1 (Kruppel homolog 1)
- Ku80 (Ku80)
- lush (lush)
- Nup98-96 (Nucleoporin 98-96kD)
- Pdk1 (Phosphoinositide-dependent kinase 1)
- ph-p (polyhomeotic proximal)
- Pka-R1 (Protein kinase, cAMP-dependent, regulatory subunit type 1)
- Pkc98E (Protein C kinase 98E)
- Ptp52F (Protein tyrosine phosphatase 52F)
- Pxd (Peroxidase)
- rig (rigor mortis)
- ry (rosy)
- sca (scabrous)
- su(Hw) (suppressor of Hairy wing)
- swi2 (swi2)
- Tao (Tao)
- Trf2 (TATA box binding protein-related factor 2)
- Trl (Trithorax-like)
- trr (trithorax-related)
- Uro (Urate oxidase)
- usp (ultraspiracle)
- whd (withered)
